non-syndromic X-linked intellectual disability 105
Homo sapiens, Rat Genome Database disease ontology annotations

A non-syndromic X-linked intellectual disability characterized by borderline to moderate intellectual disability, variable poor or absent speech, and behavioral problems that has material basis in hemizygous mutation in the USP27X gene on chromosome Xp11.23.

Identifier: DOID:0112036
Synonyms: INTELLECTUAL DISABILITY, X-LINKED 105; MRX105; USP27X-RELATED CONDITION; XLID105; X-linked intellectual developmental disorder 105; X-linked mental retardation 105
Parent terms: is a non-syndromic X-linked intellectual disability; is a X-linked recessive disease
Evidence codes: IAGP association of genotype and phenotype

Genes annotated directly (1):
- USP27X (ubiquitin specific peptidase 27 X-linked): IAGP from ClinVar; IAGP from OMIM; IAGP from ClinVar PMID:25741868
